# PMC7892974-Table 6.XLSX-Up F-AF Vs L-AF-Unnamed 13

Organism: Homo sapiens
Source: Enrichr library Rummagene signatures
Set type: gene sets mined from supplementary tables of open-access papers
Resource: https://rummagene.com/

Labelled up (47):
ADGRG1, ADGRL3, AIF1L, ANXA5, ARAP3, B3GALNT1, B3GNT4, BABAM2, BROX, CD69, CDH13, CFAP70, CFAP73, CMTM8, CNTN3, DACH1, DIPK2B, FERMT2, FN1, GSDMA, HACD1, HACD2, ILDR2, KIAA0930, LRRC8A,
MATN1, MFN1, MSRB2, NECAB3, NTNG2, PALD1, PLXNA2, PNISR, PON1, POR, PPFIBP1, QSOX1, RPF2, RTN1, SDC3, SEC31B, SERINC3, SLC23A2, SLC8A3, TEKT2, TMEM255B, ZBTB18

Study: PMC7892974
